TG(20:3n6/22:4(7Z,10Z,13Z,16Z)/o-18:0)
Homo sapiens, Harmonizome dataset HMDB Metabolites of Enzymes

Link: http://www.hmdb.ca/metabolites/HMDB53916
Set type: metabolite
Association: protein-metabolite associations by manual literature curation
Measurement: association by literature curation

Genes (34):
APOA1 APOA4 APOA5 APOB APOC3 APOE CD36 CEL CES1 CETP CPT1A CPT1B CPT2 DGAT1 DGAT2 LIPA LIPC LIPE LIPF LIPG LPL MGLL MOGAT1 MOGAT2 MOGAT3
MTTP P4HB PLB1 PNLIP PNLIPRP1 PNLIPRP2 PNPLA3 PNPLA4 SLC27A1
